Organism: Homo sapiens
Source: miEAA, miRTarBase mature

microRNAs (15):
hsa-miR-7162-3p, hsa-miR-3921, hsa-miR-760, hsa-miR-4476, hsa-miR-29b-3p, hsa-miR-6876-5p, hsa-miR-8057, hsa-miR-29c-3p, hsa-miR-3915, hsa-miR-3202, hsa-miR-3928-3p, hsa-miR-4649-3p, hsa-miR-6822-3p, hsa-miR-3158-3p, hsa-miR-4653-5p

microRNA set: MMP15
